Biotin Metabolism
Rattus norvegicus, SMPDB, Enrichment Map gene sets

Identifier: SMP0000066
Note: members projected from human orthologs

Genes (3):
Acacb, Btd, Hlcs
